Organism: Drosophila melanogaster
Source: Gene Ontology annotations
Aspect: biological process
Evidence codes: IBA biological aspect of ancestor; IGI genetic interaction; IMP mutant phenotype

Genes annotated directly (9):
- vih (vihar): involved in, IMP PMID:15458643
- sgg (shaggy): involved in, IMP PMID:19029800
- APC7 (Anaphase Promoting Complex subunit 7): involved in, IGI with Cdc23 PMID:17878237; IBA
- Lis-1 (Lissencephaly-1): involved in, IGI with rod PMID:16107559; IMP PMID:16107559
- Cdc16 (Cell division cycle 16): involved in, IMP PMID:17878237; IBA
- ida (imaginal discs arrested): involved in, IMP PMID:11870214; IBA
- Invadolysin (invadolysin): involved in, IMP PMID:15557119
- Cdc23 (Cell division cycle 23): involved in, IMP PMID:17878237; IBA
- lmgA (lemming A): involved in, IMP PMID:22417125; IBA

GO term: positive regulation of mitotic metaphase/anaphase transition
Any process that activates or increases the frequency, rate or extent of the cell cycle process in which a cell progresses from metaphase to anaphase during mitosis, triggered by the activation of the anaphase promoting complex by Cdc20/Sleepy homolog which results in the degradation of Securin.
Identifier: GO:0045842
Synonyms: up regulation of mitotic metaphase/anaphase transition; up-regulation of mitotic metaphase/anaphase transition; upregulation of mitotic metaphase/anaphase transition
Parent terms: is a regulation of mitotic metaphase/anaphase transition; is a positive regulation of mitotic nuclear division; is a positive regulation of mitotic sister chromatid separation; is a positive regulation of mitotic cell cycle phase transition; is a positive regulation of metaphase/anaphase transition of cell cycle
Regulates: positively regulates metaphase/anaphase transition of mitotic cell cycle
